Adult-onset leukoencephalopathy with axonal spheroids and pigmented glia
Homo sapiens, Orphanet rare diseases and associated genes

A rare leukodystrophy characterized by progressive cognitive impairment, neuropsychiatric features, motor dysfunction involving parkinsonian symptoms, gait disturbances, spasticity and speech impairment. Epilepsy, stroke-like episodes, sensory dysfunction, dizziness, fatigue, urinary and fecal incontinence are commonly observed in affected individuals. Neuroaxonal spheroids and pigmented (iron or lipofuscin) macrophages and glial cells, together with diffuse myelin loss and axonal destruction, are major histopathological hallmarks.

Identifier: ORPHA:313808
Parent terms: is a Leukodystrophy; is a Genetic neurodegenerative disease with dementia; is a Neurodegenerative disease with dementia

Associated genes (2):
- AARS2 (alanyl-tRNA synthetase 2, mitochondrial): disease-causing germline mutation(s) (loss of function), PMID:27749956
- CSF1R (colony stimulating factor 1 receptor): disease-causing germline mutation(s) (loss of function), PMID:22197934
